Organism: Mus musculus
Source: miEAA, GO Annotations indirect mature

microRNAs (3):
- mmu-miR-3473c
- mmu-miR-883a-3p
- mmu-miR-883b-3p

microRNA set: double-strand break repair via single-strand annealing (GO:0045002)
